Synaptic term: extracellular matrix of synaptic cleft
Species: Homo sapiens
Database: SynGO
GO term: GO:0098965

Annotated genes (4):
- TNR (tenascin R): PMID 21734302 (intacttissue, em, antibody)
- AGRN (agrin): PMID 10594644 (intacttissue, em, antibody)
- SPARCL1 (SPARC like 1): PMID 17151913 (intacttissue, em, antibody)
- LAMA5 (laminin subunit alpha 5): PMID 29091766 (intacttissue, cultneuron, confocal, wb, generic, overexpression, antibody)
